Transcription factor: ZNF831 (zinc finger protein 831)
Species: Homo sapiens
Database: ChEA3 tissue library, adipose
Content: genes co-expressed with the factor in samples of this tissue

Co-expressed genes (300):
TNFRSF10A, EAF1, ELOA, MANEAL, FLVCR2, H2BP1, ANKRD19P, HMGB1P35, SP140, MLIP, CH17-478G19.2, KCNC2, RP11-1280N14.3, OVCA2, PRIM2, RP11-1415C14.4, RP1, NFATC3, RCL1, USP3, RP11-27I1.4, H2BP2, LRRC37A15P, CWF19L1, RPS10P2,
POLR1E, TNF, CHST4, TRBV27, RP11-1221G12.2, SORD2P, SYNJ2BP-COX16, DLGAP2, EMG1, SERGEF, HEATR4, RP11-505K9.4, RP11-15H20.8, ARK2N, WDR77, HEATR3, POLDIP2, HSPA14, CD101, TRGV2, IFNG, RIOX1, LRRC8B, ZNF267, RP11-264F23.1,
PNP, DUS2, SNX18P26, AMMECR1L, IGKJ2, RP11-611O2.3, RP11-346J10.2, TPTE2P5, RP11-231C14.6, FAM187A, MED8, TANGO6, ZNF586, RPL13AP6, RFX5, ZRANB1, IGHE, MISFA, AC092798.2, ST3GAL1P1, FTCDNL1, KDM8, GUSBP2, ERVK3-1, TMEM191C,
RP11-74C1.2, SVIL2P, RP11-98J23.2, CSNK1G1, MKRN3, SRP54-AS1, ABHD16A, EIF2AK3, OR7E12P, KPNA6, MGAT2, TDH, CTD-2547E10.6, AC005779.2, PARGP1, TRGV4, UBXN8, RP11-407P15.1, TRGV3, ZSCAN5A, IGKJ1, RPL23AP53, PNOC, BMS1P4, RP11-453E17.3,
CH17-270A2.2, PHKG2, TEN1, ZNF410, TRGV8, ZC3H10, RP11-50E11.2, ERCC8, STRIP1, RASGRP1, PPP3CC, ADAMTS17, AC004381.8, FKBP4, CSPG4P5, FHAD1, ANTXRLP1, KRT18P31, MBLAC1, LY6D, VMA12, ZNF550, WASHC2EP, RP4-614O4.11, CCDC150P1,
AF011889.5, ZNF57, PTPN22, RP11-206L10.8, H3P4, RP11-267J23.4, PARG, RP11-497H16.7, FAM86C1P, BMS1P7, SMIM2, BRI3BP, RELT, GPR61, POLR1H, SLC25A51, ZFP90, SMIM10L2B, CCDC181, RP11-458D21.5, RP11-1277A3.2, RP11-343C2.9, RAB3A, TSTD3P, WASHC2FP,
DASS-23B5.1, RP3-370M22.8, RPL23AP64, CTXN2, RRN3P2, RP11-274B21.13, RP5-875O13.6, RPS10P14, CENPN, ENHO, UBE2L2, LILRA4, TRGV1, RP11-643G16.4, GJA9, LINC00674, RPL23AP11, AP002884.2, PPP1R2, RP1-37E16.12, HAUS2, RP11-96L14.7, RNF2, IL21R, RP11-123K3.4,
SIGLEC14, ZCCHC12, RP11-401E9.3, KCNJ4, KRT18P7, GPR79P, ORAI3, DUSP19, HSFY2, NKX6-2, KLHL18, RPL13P6, XX-FW81066F1.2, ZNF839, TSPEAR, RPL7P42, OR2A4, CTD-2006C1.10, MRPL35P3, PTCHD3P1, VPS11, DPPA2P4, LCT, RP11-613H2.1, SRA1,
SMURF2P1, RP11-403I13.4, UGT2B17, RP11-727A23.1, RP11-15B24.3, MGAM2, CPLX3, PRPF18, C3orf85, AKAP17BP, CTD-2666L21.1, RP11-343C2.7, MRPS31P4, RP11-43F13.1, SLC25A1P5, KRT18P60, AC129778.2, CEP164P1, LGALS9DP, SPINK7, RTL1, ANKRD18CP, ALPP, CKS1BP7, CD6,
ALPI, HAPSTR1, RP11-84A14.6, RP11-848G14.2, PPP1R2P1, RP11-403I13.9, SLC39A12, CEACAM20, CLVS2, CYP4A26P, RP11-402G3.3, CLUHP3, RP11-433C9.3, RP11-303G3.6, CTD-2285G11.1, FAM25A, SI, SIGLEC22P, ALX3, PGBD4P3, RP3-465N24.5, ACKR5, RP5-937E21.8, AC092835.2, OR52H2P,
ENPP7P4, GLUD1P6, RP11-605P22.1, RP11-508N22.9, HCG22, YTHDF3, AP005242.1, GRM5, EXO5, CTC-295J13.3, RP11-586K12.13, GLYCTK, RP11-6B6.3, DEFB109B, RP11-672F9.1, COX7BP2, HSD3B1, FAM238A, CA7, CHRM1, RP11-77K12.5, PFN1P3, SERTM2, RFPL2, CTD-2207L17.1,
APOA4, CDH9, RP11-104G3.2, RP11-404P21.9, RUNDC3A, BRINP3, PFN1P4, CALML3, RP4-533D7.3, MIPEPP3, HNRNPA1P7, PDE4DIPP4, RP11-119J18.1, STPG4, ZNF705A, ENPP7P3, ANKRD62P1, RP11-23J9.7, PTP4A1P6, PARP4P3, AF001550.9, ENPP7P1, RP11-345F18.1, RP13-210D15.9, KCNJ13
